# UDP-glycosyltransferase activity

Organism: Homo sapiens
Source: miEAA, miRPathDB GO Molecular function mature

microRNAs (1):
hsa-miR-219a-2-3p
